# unraveled

Organism: Homo sapiens
Source: Harmonizome dataset GeneRIF Biological Term Annotations
Set type: biological term
Association: gene-biological term associations from literature-supported statements describing functions of genes
Measurement: association by literature curation

Genes (10):
- IFI16 (interferon gamma inducible protein 16)
- TP53 (tumor protein p53)
- BAX (BCL2 associated X, apoptosis regulator)
- HIF1A (hypoxia inducible factor 1 subunit alpha)
- YY1 (YY1 transcription factor)
- ABO (ABO, alpha 1-3-N-acetylgalactosaminyltransferase and alpha 1-3-galactosyltransferase)
- HLA-E (major histocompatibility complex, class I, E)
- CTNNB1 (catenin beta 1)
- BCL2L1 (BCL2 like 1)
- AKTIP (AKT interacting protein)
